troponin complex (GO:0005861)
Mus musculus, miEAA, GO Annotations indirect mature

microRNAs (2):
- mmu-miR-146b-5p
- mmu-miR-146a-5p
